Gene list: T cell activation SARS CoV 2
Species: Homo sapiens
Database: Harmonizome dataset WikiPathways Pathways 2024
Link: https://www.wikipathways.org/pathways/WP5098.html
Set type: pathway
Association: protein-pathway associations from curated pathways
Measurement: association by literature curation

Genes (88):
- RASGRP1 (RAS guanyl releasing protein 1)
- LTA (lymphotoxin alpha)
- CD28 (CD28 molecule)
- MAPK1 (mitogen-activated protein kinase 1)
- CCL28 (C-C motif chemokine ligand 28)
- LCP2 (lymphocyte cytosolic protein 2)
- FOS (Fos proto-oncogene, AP-1 transcription factor subunit)
- MAP2K1 (mitogen-activated protein kinase kinase 1)
- IL17A (interleukin 17A)
- DEPTOR (DEP domain containing MTOR interacting protein)
- RAF1 (Raf-1 proto-oncogene, serine/threonine kinase)
- TSC2 (TSC complex subunit 2)
- RPTOR (regulatory associated protein of MTOR complex 1)
- HLA-DRB1 (major histocompatibility complex, class II, DR beta 1)
- CD3G (CD3 gamma subunit of T-cell receptor complex)
- RHEB (Ras homolog, mTORC1 binding)
- PTEN (phosphatase and tensin homolog)
- LAT (linker for activation of T cells)
- MYD88 (MYD88 innate immune signal transduction adaptor)
- CCL19 (C-C motif chemokine ligand 19)
- FOXO3 (forkhead box O3)
- IFNG (interferon gamma)
- CTLA4 (cytotoxic T-lymphocyte associated protein 4)
- IL12A (interleukin 12A)
- GSK3B (glycogen synthase kinase 3 beta)
- NFATC1 (nuclear factor of activated T cells 1)
- PPP3CC (protein phosphatase 3 catalytic subunit gamma)
- IKBKB (inhibitor of nuclear factor kappa B kinase subunit beta)
- PTPRC (protein tyrosine phosphatase receptor type C)
- ZAP70 (zeta chain of T cell receptor associated protein kinase 70)
- RELA (RELA proto-oncogene, NF-kB subunit)
- NFKBIA (NFKB inhibitor alpha)
- CD3E (CD3 epsilon subunit of T-cell receptor complex)
- IKBKG (inhibitor of nuclear factor kappa B kinase regulatory subunit gamma)
- ICOS (inducible T cell costimulator)
- CD4 (CD4 molecule)
- SOS1 (SOS Ras/Rac guanine nucleotide exchange factor 1)
- PIK3R1 (phosphoinositide-3-kinase regulatory subunit 1)
- IL23A (interleukin 23 subunit alpha)
- AKT1 (AKT serine/threonine kinase 1)
- IL2 (interleukin 2)
- PIK3CD (phosphatidylinositol-4,5-bisphosphate 3-kinase catalytic subunit delta)
- CD80 (CD80 molecule)
- IL12B (interleukin 12B)
- MTOR (mechanistic target of rapamycin kinase)
- JAK2 (Janus kinase 2)
- TP53 (tumor protein p53)
- CD247 (CD247 molecule)
- STAT4 (signal transducer and activator of transcription 4)
- IFNB1 (interferon beta 1)
- MLST8 (MTOR associated protein MLST8)
- JUN (Jun proto-oncogene, AP-1 transcription factor subunit)
- CCND1 (cyclin D1)
- PDPK1 (3-phosphoinositide dependent protein kinase 1)
- TNF (tumor necrosis factor)
- PLCG1 (phospholipase C gamma 1)
- BAX (BCL2 associated X, apoptosis regulator)
- MALT1 (MALT1 paracaspase)
- CARD11 (caspase recruitment domain family member 11)
- IFNAR2 (interferon alpha and beta receptor subunit 2)
- NFKB1 (nuclear factor kappa B subunit 1)
- IL12RB2 (interleukin 12 receptor subunit beta 2)
- IRF2BPL (interferon regulatory factor 2 binding protein like)
- IL4 (interleukin 4)
- CHUK (component of inhibitor of nuclear factor kappa B kinase complex)
- BCL2L1 (BCL2 like 1)
- RICTOR (RPTOR independent companion of MTOR complex 2)
- MAP2K2 (mitogen-activated protein kinase kinase 2)
- IL12RB1 (interleukin 12 receptor subunit beta 1)
- IL18R1 (interleukin 18 receptor 1)
- GRAP2 (GRB2 related adaptor protein 2)
- CD86 (CD86 molecule)
- IFNAR1 (interferon alpha and beta receptor subunit 1)
- IL23R (interleukin 23 receptor)
- PRKCQ (protein kinase C theta)
- CDKN2A (cyclin dependent kinase inhibitor 2A)
- BCL10 (BCL10 immune signaling adaptor)
- TSC1 (TSC complex subunit 1)
- LCK (LCK proto-oncogene, Src family tyrosine kinase)
- GRB2 (growth factor receptor bound protein 2)
- MAPK3 (mitogen-activated protein kinase 3)
- FYN (FYN proto-oncogene, Src family tyrosine kinase)
- HLA-DRA (major histocompatibility complex, class II, DR alpha)
- TYK2 (tyrosine kinase 2)
- CDKN1A (cyclin dependent kinase inhibitor 1A)
- HRAS (HRas proto-oncogene, GTPase)
- CD3D (CD3 delta subunit of T-cell receptor complex)
- ITPR1 (inositol 1,4,5-trisphosphate receptor type 1)
